Gene set: BNIP1
Species: Homo sapiens
Database: Enrichr library BioPlex 2017
Set type: proteins that physically interact with the named protein or belong to its complex
Resource: http://bioplex.hms.harvard.edu/

Genes (20):
- ASPH (aspartate beta-hydroxylase)
- CCDC107 (coiled-coil domain containing 107)
- CHRND (cholinergic receptor nicotinic delta subunit)
- CLEC12A (C-type lectin domain family 12 member A)
- CREB3 (cAMP responsive element binding protein 3)
- EXOC8 (exocyst complex component 8)
- GRAMD2B (GRAM domain containing 2B)
- HAUS1 (HAUS augmin like complex subunit 1)
- HAUS8 (HAUS augmin like complex subunit 8)
- IFT57 (intraflagellar transport 57)
- RINT1 (RAD50 interactor 1)
- SCFD2 (sec1 family domain containing 2)
- SEC22B (SEC22 homolog B, vesicle trafficking protein)
- SRPRB (SRP receptor subunit beta)
- STX12 (syntaxin 12)
- STX18 (syntaxin 18)
- TEX28 (testis expressed 28)
- USE1 (unconventional SNARE in the ER 1)
- VAMP4 (vesicle associated membrane protein 4)
- ZNRF4 (zinc and ring finger 4)
